# CBC561 (BAT3)

Organism: Homo sapiens
Source: Harmonizome dataset NURSA Protein Complexes
Set type: protein complex
Association: protein-protein complex associations by identification of protein in complex recovered using IP-MS
Measurement: protein complex by immuno-precipitation followed by mass spectrometry

Genes (155):
ACAP2, ACTG1, ACTG2, ACTL6A, ALDOA, ANLN, ARHGEF2, B3GLCT, BAG6, BCAS2, C19orf47, CALU, CCT2, CCT6A, CDC5L, CFAP58, CHD8, CKAP5, CLASP1, CNOT1, CNOT9, COIL, COPZ1, CSNK2A1, DCD,
DDIT4, DDX17, DDX3Y, DDX5, DDX52, DIDO1, DMAP1, DNAH3, DNAJA1, DNM2, DSP, DUS3L, EEF1A1, EEF1A2, EEF1D, EIF2S1, EIF4A1, EIF4A2, EIF4A3, ELAVL1, ELOA, ELOC, ENO1, ENO3, FASN,
FBN3, FIP1L1, FLYWCH2, FUBP1, GAPDH, GATAD2B, GET4, GTSE1, H2BC10, HLTF, HNRNPK, HNRNPL, HNRNPU, HSP90AA1, HSP90AB1, HSPA1B, HSPA2, HSPA5, HSPA6, HSPA8, HSPB1, KHSRP, KIF20A, KIF23, KPNA2,
LAS1L, LMNA, MAD1L1, MAGED2, MATR3, MKI67, NACA, NAT10, NHP2, NOLC1, NONO, NOP56, NOP58, NPM1, NUMA1, NUP153, PARP1, PCBP1, PCBP2, PCBP3, PCMT1, PDIA6, PLEKHA4, PLS1, PNO1,
POLDIP3, POLR1A, POLR1G, PPIA, PRPF19, PRPF8, PTBP1, PUF60, RACGAP1, RANBP2, RAVER1, RBM25, RBM39, RFC2, RFC4, RFC5, RGPD4, RIF1, RUVBL1, RUVBL2, RXRB, SEPTIN2, SEPTIN9, SFPQ, STK3,
STK4, TARDBP, TBL3, TCOF1, TKT, TOP1, TOP2A, TP53BP1, TPD52L2, TPI1, TPR, TRIM28, TRIP13, TUBA1C, TUBA3E, TUBB, TUBB2A, TUBB3, TUBB4B, TUBB6, TUBB7P, U2AF1, UBA52, UBL4A, WDR82,
XPO1, XRCC5, YWHAE, YWHAG, ZNF148
